Organism: Homo sapiens
Source: ChEA3 tissue library, breast
Content: genes co-expressed with the factor in samples of this tissue

Co-expressed genes (299):
DNMBP, PPP4R1L, ACSL5, PODXL, TRIO, SYNJ2, AXL, HMGA1, TRAM2, TEAD1, SMURF2, NIBAN2, CSF1, MAPK14, CLIC1, NRP1, PTPRJ, ACO1, ERRFI1, COL13A1, E2F7, MAMLD1, ADGRF5, KRT80, LATS2,
HIF1A, TGM2, NT5E, PARP4, MCFD2, BRPF3, HEG1, FOSL1, SH2B3, ENO1, MICAL2, NR2F2, KLHL5, ZFAND3, SMURF1, NCEH1, PDE8A, ZHX3, NFE2L3, EPHA2, PALM2AKAP2, ADAM8, PICALM, TPM4, SRPK1,
LDLR, CCRL2, TANC2, ETV1, CHST15, TPD52L2, AC009237.17, AC009238.7, FLNA, FLNC, TMEM245, KLHL4, TRIM25, SCRN1, ZNF697, MYOF, PAPSS2, PPP1R18, MTCO2P16, LPIN2, TCFL5, HPCAL1, TRAF3, CTNNAL1, CPOX,
FAT4, MTCH1, PRKCA, PFKP, CLDND1, PHLDA1, PRPF8, RHOBTB3, PKM, TNIP1, FADS1, MSN, CIZ1, SPIRE1, RP11-793I11.1, EPDR1, TOR4A, QSOX2, NEK6, CMTR1, ASAP2, KCTD14, STK40, PHF19, CAMSAP1,
SHC3, AFAP1, CDC42BPB, PLEKHB2, RP11-402G3.3, EPG5, LYPD1, DAP, ARHGAP42, STAMBPL1, SLC25A24, SSH1, KIFC3, CD99L2, PTPRG, SORCS2, GPRC5A, LRRC20, PPP2R5D, MBOAT7, BCL9L, WDR1, SIPA1L1, AKR1B1P1, RBPJ,
OTUB2, ADAMTS12, VIM, ARHGEF28, DCAF7, SPAG9, SLC43A3, BASP1, ARHGEF18, NAMPT, ATP2B1, EXT1, MAP4K4, TGOLN2, GBE1, PRICKLE2, FRMD6, HSD17B11, FLII, AC009237.16, FOSL2, TOX2, RUNX2, OTUD4, NECTIN3,
JARID2, ITPKA, IRS1, TBC1D22B, CDCA7L, UBR4, THBD, ZC3H12C, RGMB, ENTR1P1, LMNB2, TLE1, BUB1, BCAT1, RP11-269G24.7, FHIP2A, DHX40P1, PFN1P6, BCAS3, NCAPG2, NSD2, HSPD1P11, ARMCX1, SDK1, NPAS2,
FZD2, RP11-87N3.6, MSL3B, NPC1, PACS1, LAYN, MSANTD3, HCN2, ADRM1, BAG6, ERCC2, PCNX4, EDIL3, AC108463.2, RAB11FIP5, ARHGAP29, FUBP3, CLCF1, DYNC1H1, SLCO1B3, MAFG, LONRF3, ZKSCAN8, PXN, RP1-186E20.1,
IRAK2, ADGRE5, ABR, IGDCC4, ZNRF1, TSTD2, CUX1, CCN1, MARCHF4, TOMM34, ADORA2B, SPTBN1, RAPH1, RAPGEF1, TUBB, ARHGAP12, CIT, HNRNPUL1, BNIP3, XKR8, EEF1A2, PRR11, DCAF1, FRMD5, TNFRSF21,
CHST11, ITGA3, NUP188, HMGA1P1, NGF, BOD1, ZNF488, HMSD, ZBTB45P1, ZSWIM6, IGFBPL1, AREL1, HOXD1, EIF4A1, GATA6, NUP153, SATB2, TRRAP, MAP1B, ALG1L5P, BTN2A1, MTATP6P16, ASB1, AMOTL2, KANK2,
ITPR3, CDC42EP3, RAPGEF2, BCL2L1, DPYD, NOTCH2, ECPAS, GNA12, ATXN1, TLE1P1, NRCAM, S100A5, MED20, FOXA2, SPRY4, PIEZO1, PTTG1IP, NMBR, PPIL1, FEZ2, PAWR, TUBGCP2, CTNNA1, ZBTB45P2, DOCK4,
APCDD1L, PRMT5, NAMPTP1, F2RL1, MCMBP, DCBLD2, AGTPBP1, CORO1C, SIX4, ETS1, YTHDF1, HEATR6, LSM14B, SMIM13, SEMA7A, IGFBP4, GPAT3, ANTXR2, MAML1, CCDC68, ACTG1, ANLN, PPARG, VEZF1

Transcription factor: SMAD3 (SMAD family member 3)
